# transforming growth factor beta receptor activity

Organism: Sus scrofa
Source: Gene Ontology annotations
Aspect: molecular function
Evidence codes: IBA biological aspect of ancestor; IEA electronic annotation; ISS sequence or structural similarity

Combining with a transforming growth factor beta (TGFbeta) and transmitting the signal from one side of the membrane to the other to initiate a change in cell activity by catalysis of the reaction: ATP protein serine = ADP + protein serine phosphate, and ATP + protein threonine = ADP + protein threonine phosphate.

Genes annotated directly (5):
- TGFBR2 (transforming growth factor beta receptor 2): enables, IBA; IEA
- TGFBR3 (transforming growth factor beta receptor 3): enables, IBA; IEA; ISS PMID:1333192
- AMHR2 (anti-Mullerian hormone receptor type 2): enables, IBA
- TGFBR1 (transforming growth factor beta receptor 1): enables, IEA
- TGFBR3L (transforming growth factor beta receptor 3 like): enables, IBA

Further genes annotated to more specific terms (2):
- ACVRL1 (activin A receptor like type 1)
- BMPR1B (bone morphogenetic protein receptor type 1B)

Identifier: GO:0005024
Synonyms: TGF-beta receptor activity; TGFbeta receptor activity; TGFbeta-activated receptor activity; TGFbetaR; transforming growth factor beta-activated receptor activity
Parent terms: is a transmembrane receptor protein serine/threonine kinase activity
Child terms with annotated genes: transforming growth factor beta receptor activity, type I (3); transforming growth factor beta receptor activity, type II (2); transforming growth factor beta receptor activity, type III (1)
